Relations of Homo sapiens PRSS56 in curated interaction databases, through Pathway Commons

PRSS56 interacts with AAR2 (BioGRID) [PMID 28515276]; ANLN (BioGRID) [PMID 31586073]; ATL3 (IntAct/BioGRID) [PMID 26496610]; BRD3 (BioGRID) [PMID 31753913]; CHMP4B (BioGRID) [PMID 31586073]; CIT (BioGRID) [PMID 31586073]; EFTUD2 (BioGRID) [PMID 28515276]; KIF14 (BioGRID) [PMID 31586073]; KIF20A (BioGRID) [PMID 31586073]; KRT17 (BioGRID) [PMID 29859926]; MOSPD2 (IntAct) [PMID 29858488]; MYC (BioGRID) [PMID 36424410]; RMC1 (IntAct/BioGRID) [PMID 33144569].